Cell type: Proliferative cell, Ovary, Ovarian Cancer
Species: Mus musculus
Database: CellMarker 2.0
Papers: Constitutive expression of progesterone receptor isoforms promotes the development of hormone-dependent ovarian neoplasms. Science signaling 2020 (PMID 33023986)
Tissue: Ovary
Condition: Ovarian Cancer

Marker genes (1):
- Mki67 (antigen identified by monoclonal antibody Ki 67): reported as Ki67; experiment (PMID 33023986)
